Organism: Xenopus laevis
Source: Alliance of Genome Resources disease annotations
Evidence codes: IEA electronic annotation

Associated genes (2):
- dsg2.L (desmoglein 2 L homeolog): implicated via orthology, IEA based on DSG2 (Hsa)
- dsg2.S (desmoglein 2 S homeolog): implicated via orthology, IEA based on DSG2 (Hsa)

Disease: arrhythmogenic right ventricular dysplasia 10
An arrhythmogenic right ventricular dysplasia that has material basis in heterozygous mutation in the desmoglein-2 gene (DSG2) on chromosome 18q12.
Identifier: DOID:0110081
Synonyms: arrhythmogenic right ventricular cardiomyopathy 10; arrhythmogenic right ventricular cardiomyopathy, type 10; ARVC10; ARVD10; familial arrhythmogenic right ventricular dysplasia 10
Parent terms: is a arrhythmogenic right ventricular cardiomyopathy; is a autosomal dominant disease
